# congenital myopathy 13

Organism: Homo sapiens
Source: Alliance of Genome Resources disease annotations
Evidence codes: IAGP association of genotype and phenotype; IEA electronic annotation

A congenital myopathy that is characterized by congenital weakness, arthrogryposis, cleft palate, ptosis, myopathic facies, short stature, kykphoscoliosis, talipes deformities and susceptibility to malignant hyperthermia provoked by anesthesia and that has material basis in homozygous mutation in the STAC3 gene on chromosome 12q13.

Associated genes (1):
- STAC3 (SH3 and cysteine rich domain 3): implicated via orthology, IEA based on stac3 (Dre) | implicated, IAGP

Identifier: DOID:0060346
Synonyms: Bailey-Bloch congenital myopathy; Baily-Bloch congenital myopathy; CMYO13; CMYP13; congenital myopathy cleft palate and malignant hyperthermia; congenital myopathy, with cleft palate and malignant hyperthermia
Parent terms: is a autosomal recessive disease; is a congenital myopathy; is a cleft palate; is a malignant hyperthermia
